# very long-chain fatty acid metabolic process

Organism: Candida albicans SC5314
Source: Gene Ontology annotations
Aspect: biological process
Evidence codes: IGI genetic interaction

The chemical reactions and pathways involving a very long-chain fatty acid. A very long-chain fatty acid has an aliphatic tail containing more than 22 carbons.

Genes annotated directly (1):
- TSC13: acts upstream of or within, IGI with SGD:S000002173 PMID:20949076

Further genes annotated to more specific terms (8):
- FEN1 (fatty acid elongase)
- CAALFM_CR05140WA (uncharacterized protein)
- FEN12 (fatty acid elongase)
- PXA1 (ATP-binding cassette long-chain fatty acid transporter)
- CAALFM_C703050WA (enoyl-CoA hydratase)
- CAALFM_C703040WA (uncharacterized protein)
- CAALFM_C305280CA (uncharacterized protein)
- PXA2 (ATP-binding cassette long-chain fatty acid transporter)

Identifier: GO:0000038
Synonyms: very long chain fatty acid metabolic process; very-long-chain fatty acid metabolic process; very-long-chain fatty acid metabolism
Parent terms: is a fatty acid metabolic process
Child terms with annotated genes: very long-chain fatty acid catabolic process (2); very long-chain fatty acid biosynthetic process (7)
